GO term: maintenance of granzyme B location in T cell secretory granule
Species: Danio rerio
Database: Gene Ontology annotations
Description: A process in which the protease granyme B is maintained in a secretory granule in a T cell and prevented from moving elsewhere.
Identifier: GO:0033382
Synonyms: maintenance of granzyme B localization in T lymphocyte secretory granule; maintenance of granzyme B localization in T-cell secretory granule; maintenance of granzyme B localization in T-lymphocyte secretory granule
Parent terms: is a maintenance of protease location in T cell secretory granule; part of granzyme B localization to T cell secretory granule
Aspect: biological process
Evidence codes: IBA biological aspect of ancestor

Genes annotated directly (1):
- srgn (serglycin): involved in, IBA
